GO term: nuclear origin of replication recognition complex
Species: Rattus norvegicus
Database: Gene Ontology annotations
Description: A multisubunit complex that is located at the replication origins of a chromosome in the nucleus.
Identifier: GO:0005664
Synonyms: eukaryotic ORC; nuclear ORC
Parent terms: is a origin recognition complex; is a nuclear protein-containing complex; part of nuclear chromosome
Aspect: cellular component
Evidence codes: IBA biological aspect of ancestor; IEA electronic annotation; ISO sequence orthology; ISS sequence or structural similarity

Genes annotated directly (8):
- Orc3 (origin recognition complex, subunit 3): part of, IEA; ISS; IBA; ISO
- Orc5 (origin recognition complex, subunit 5): part of, IEA; ISO
- Orc2 (origin recognition complex, subunit 2): part of, IBA; IEA; ISO
- Mcm2 (minichromosome maintenance complex component 2): part of, IEA; ISO
- Orc6 (origin recognition complex, subunit 6): part of, IEA; IBA; ISO
- Lrwd1 (leucine-rich repeats and WD repeat domain containing 1): part of, IBA; IEA; ISO
- Orc1 (origin recognition complex, subunit 1): part of, ISS; IBA; ISO
- Orc4 (origin recognition complex, subunit 4): part of, ISS; IBA; ISO
